# ATP citrate synthase activity

Organism: Arabidopsis thaliana
Source: Gene Ontology annotations
Aspect: molecular function
Evidence codes: IBA biological aspect of ancestor; IDA direct assay; IEA electronic annotation; ISS sequence or structural similarity

Catalysis of the reaction: acetyl-CoA + ADP + H+ + oxaloacetate + phosphate = ATP + citrate + CoA.

Genes annotated directly (5):
- ACLA-1 (ATP-citrate lyase A-1): enables, IDA PMID:12376641; IEA
- ACLA-3 (ATP-citrate lyase A-3): enables, IEA; ISS PMID:12376641
- ACLB-1 (ATP-citrate lyase B-1): enables, IEA; IBA; ISS PMID:12376641
- ACLA-2 (ATP-citrate lyase A-2): enables, IEA; ISS PMID:12376641
- ACLB-2 (ATP citrate lyase subunit B 2): enables, IDA PMID:12376641; IEA; IBA

Identifier: GO:0003878
Synonyms: ATP-citrate (pro-S)-lyase activity
Parent terms: is a acyltransferase activity, acyl groups converted into alkyl on transfer
